regulation of homophilic cell adhesion (GO:1903385)
Homo sapiens, miEAA, GO Annotations indirect mature

microRNAs (57):
hsa-miR-454-3p, hsa-miR-4502, hsa-miR-338-3p, hsa-miR-1238-3p, hsa-miR-4685-3p, hsa-miR-6749-3p, hsa-miR-660-3p, hsa-miR-670-3p, hsa-miR-3679-3p, hsa-miR-4282, hsa-miR-6792-3p, hsa-miR-548ac, hsa-miR-2276-5p, hsa-miR-6854-3p, hsa-miR-6892-3p, hsa-miR-7844-5p, hsa-miR-548aq-3p, hsa-miR-138-2-3p, hsa-miR-5582-3p, hsa-miR-589-3p, hsa-miR-548j-3p, hsa-miR-301a-3p, hsa-miR-624-5p, hsa-miR-548ae-3p, hsa-miR-4469,
hsa-miR-301b-3p, hsa-miR-6867-3p, hsa-miR-548ah-3p, hsa-miR-4691-5p, hsa-miR-150-5p, hsa-miR-548bb-3p, hsa-miR-19a-3p, hsa-miR-218-5p, hsa-miR-342-5p, hsa-miR-548h-3p, hsa-miR-548aj-3p, hsa-miR-2115-3p, hsa-miR-7113-3p, hsa-miR-548am-3p, hsa-miR-10a-5p, hsa-miR-130a-3p, hsa-miR-19b-3p, hsa-miR-548d-3p, hsa-miR-130b-3p, hsa-miR-548x-3p, hsa-miR-2355-5p, hsa-miR-642a-5p, hsa-miR-193b-3p, hsa-miR-5193, hsa-miR-4295,
hsa-miR-548z, hsa-miR-4671-3p, hsa-miR-3666, hsa-miR-4287, hsa-miR-10b-5p, hsa-miR-3124-3p, hsa-let-7b-5p
